Set: Bronchopulmonary dysplasia
Species: Homo sapiens
Database: Enrichr library Rare Diseases GeneRIF Gene Lists
Set type: genes associated with a disease
Resource: https://www.ncbi.nlm.nih.gov/gene/about-generif

Genes (170):
ABCA3, ACE, ACE2, ACVR1, ADA, ADAMTSL2, ADM, ADORA1, ADORA2A, AFP, AHR, AIMP1, ALDH2, ANGPT1, ANGPT2, ARG1, B2M, BDNF, CAT, CCL11, CCN2, CD200, CGA, CHI3L1, CLDN18,
CMKLR2, COL18A1, CRISPLD2, CTNNB1, CXCL12, CXCL8, CXCR4, CYBA, CYBB, CYP1A1, CYP1B1, CYP2B6, DAG1, DDAH1, DDIT3, EDN1, EGFL7, ENG, ERBB4, F13A1, F2, F2RL1, F3, F5, F7,
F8, FAS, FASLG, FGF10, FGF7, FGFR4, FLNB, FLT1, FN1, FOXF1, GATA6, GC, GDF15, GPNMB, GSK3B, GSN, GSTA6P, GSTM1, GSTP1, GSTT1, HAMP, HGF, HIF1A, HMBOX1, HMGB1,
HMOX1, HRAS, HSPA5, ICAM1, IFNG, IGF1, IKBKB, IL10, IL12A, IL13, IL18, IL18R1, IL18RAP, IL1B, IL1RN, IL33R, IL4, IL6, IL6R, KDR, LCN2, LRP5, LTA, MALAT1, MBL2,
MET, MIF, MIR206, MIR34A, MIR489, MMP14, MMP16, MMP2, MMP9, MTHFR, MUC1, NAMPT, NFE2L2, NFKB1, NFKBIA, NOS2, NOS3, NPPB, NPSR1, NQO1, NR3C1, PDIA3, PGF, PI3, PLAU,
PLAUR, POSTN, PRSS2, RELA, SCGB1A1, SELE, SELL, SELP, SERPINE1, SFTPA1, SFTPB, SFTPC, SFTPD, SIRT1, SMAD1, SMAD2, SMAD3, SOD1, SOD2, SOD3, SOX2, SPARC, SPOCK2, TAGLN, TAP1,
TEK, TGFB1, TGFBR1, TGFBR3, TGM2, TIMP1, TIMP2, TIRAP, TLR2, TLR4, TLR5, TLR6, TLR9, TMTC3, TNC, TNF, TNNI3, TXN, VDR, VEGFA
